Organism: Rattus norvegicus
Source: Gene Ontology annotations
Aspect: biological process
Evidence codes: ISO sequence orthology; ISS sequence or structural similarity

Genes annotated directly (6):
- Gpr183 (G protein-coupled receptor 183): involved in, ISS; ISO
- Ccl21 (C-C motif chemokine ligand 21): involved in, ISO
- Trpm4 (transient receptor potential cation channel, subfamily M, member 4): involved in, ISS; ISO
- Ccl19 (C-C motif chemokine ligand 19): involved in, ISO
- Trpm2 (transient receptor potential cation channel, subfamily M, member 2): involved in, ISS; ISO
- Ano6 (anoctamin 6): acts upstream of or within, ISO

Further genes annotated to more specific terms (3):
Arhgef5, Ccr7, Slamf9

GO term: dendritic cell chemotaxis
The movement of a dendritic cell in response to an external stimulus.
Identifier: GO:0002407
Parent terms: is a leukocyte chemotaxis; is a dendritic cell migration
Child terms with annotated genes: myeloid dendritic cell chemotaxis (3); plasmacytoid dendritic cell chemotaxis (1)
